# pulmonary alveolar microlithiasis

Organism: Homo sapiens
Source: GenCC gene-disease validity submissions

Genes (1):
- SLC34A2 (solute carrier family 34 member 2): definitive (autosomal recessive, Ambry Genetics); strong (autosomal recessive, Labcorp Genetics (formerly Invitae)) PMID:16960801; supportive (autosomal recessive, Orphanet) PMID:20046000 PMID:23164546; strong (autosomal recessive, PanelApp Australia) PMID:16960801 PMID:31941744

Identifier: MONDO:0009928
